Organism: Mus musculus
Source: miEAA, GO Annotations indirect mature

microRNAs (10):
- mmu-miR-124-5p
- mmu-miR-1264-3p
- mmu-miR-291a-3p
- mmu-miR-294-5p
- mmu-miR-295-5p
- mmu-miR-3109-3p
- mmu-miR-3963
- mmu-miR-5110
- mmu-miR-687
- mmu-miR-7a-5p

microRNA set: forebrain dorsal/ventral pattern formation (GO:0021798)
